Organism: Homo sapiens
Source: Orphanet rare diseases and associated genes

Associated genes (2):
- WDR73 (WD repeat domain 73): disease-causing germline mutation(s), PMID:26123727
- ZNF592 (zinc finger protein 592): candidate gene tested, (not yet assessed) PMID:20531441 PMID:26123727

Disease: CAMOS syndrome
A disorder that is characterised by the association of a non-progressive congenital ataxia, severe intellectual deficit, optic atrophy and structural anomalies of the skin vessels. It has been described in five children from a large consanguineous Lebanese family. Short stature and microcephaly were also reported. Transmission is autosomal recessive.
Identifier: ORPHA:83472
Parent terms: is a Multiple congenital anomalies/dysmorphic syndrome-intellectual disability; is a Autosomal recessive congenital cerebellar ataxia; is a Genetic multiple congenital anomalies/dysmorphic syndrome-intellectual disability; is a Syndromic hereditary optic neuropathy
